microRNA set: negative regulation of interleukin-4 production (GO:0032713)
Species: Homo sapiens
Database: miEAA, GO Annotations mature

microRNAs (1):
- hsa-miR-320a-3p
